# absent otoliths

Organism: Mus musculus
Source: Mouse Genome Informatics, Mammalian Phenotype annotations of single-gene genotypes

absence of the crystalline calciferous particles adhering to the otolithic membrane

Genes whose perturbation gives this phenotype (16):
- Ap3d1 (adaptor-related protein complex 3, delta 1 subunit): Ap3d1<mh>/Ap3d1<mh> PMID:6736600
- Atg4b (autophagy related 4B, cysteine peptidase): Atg4b<Gt(A029E06)Wrst>/Atg4b<Gt(A029E06)Wrst> PMID:20577052
- Atg5 (autophagy related 5): Atg5<tm1Nmz>/Atg5<tm1Nmz> PMID:20577052
- Atp2b2 (ATPase, Ca++ transporting, plasma membrane 2): Atp2b2<tm1Ges>/Atp2b2<tm1Ges> PMID:9668038
- Atp6v0a4 (ATPase, H+ transporting, lysosomal V0 subunit A4): Atp6v0a4<tm1.1Fekf>/Atp6v0a4<tm1.1Fekf> PMID:22872862
- Bloc1s5 (biogenesis of lysosomal organelles complex-1, subunit 5, muted): Bloc1s5<mu>/Bloc1s5<mu> PMID:5367369
- Cyba (cytochrome b-245, alpha polypeptide): Cyba<nmf333>/Cyba<nmf333> PMID:18292807
- Foxi1 (forkhead box I1): Foxi1<tm1Sven>/Foxi1<tm1Sven> PMID:12642503
- Lmx1a (LIM homeobox transcription factor 1 alpha): Lmx1a<mtl>/Lmx1a<mtl> PMID:23226461
- Nox3 (NADPH oxidase 3): Nox3<het>/Nox3<het> PMID:10491954; Nox3<het-3J>/Nox3<het-3J> PMID:15014044; Nox3<het-R96>/Nox3<het-R96> PMID:15014044; 3 more
- Noxo1 (NADPH oxidase organizer 1): Noxo1<hslt>/Noxo1<hslt> PMID:16431374
- Otop1 (otopetrin 1): Otop1<mlh>/Otop1<mlh> PMID:12651873; Otop1<tlt>/Otop1<tlt> PMID:15109702; Otop1<ied>/Otop1<ied> PMID:15730345; 1 more
- Scarb2 (scavenger receptor class B, member 2): Scarb2<tm1Psa>/Scarb2<tm1Psa> PMID:12620969
- Slc26a4 (solute carrier family 26, member 4): Slc26a4<tm1Egr>/Slc26a4<tm1Egr> PMID:11152663; Slc26a4<pdsm>/Slc26a4<pdsm>; Slc26a4<loop>/Slc26a4<loop> PMID:20442411
- thd (tilted head): thd<ub>/thd<ub> PMID:5559839
- Zeb1 (zinc finger E-box binding homeobox 1): Zeb1<Tw>/Zeb1<+> PMID:13539273

Identifier: MP:0002978
Synonyms: absent ear crystals; absent otoconia; absent otoconial crystals; absent statoconia; absent statoliths
Parent terms: is a decreased otolith number
